Organism: Rattus norvegicus
Source: Alliance of Genome Resources disease annotations
Evidence codes: IEA electronic annotation

Associated genes (1):
- Stk33 (serine/threonine kinase 33): implicated via orthology, IEA based on STK33 (Hsa)

Disease: spermatogenic failure 93
A spermatogenic failure characterized by nonosbtructive azoospermia or multiple morphologic abnormalities of the sperm flagella and markedly reduced progressive sperm motility that has material basis in homozygous mutation in the STK33 gene on chromosome 11p15.4.
Identifier: DOID:0070592
Synonyms: SPGF93
Parent terms: is a autosomal recessive disease; is a spermatogenic failure
